Organism: Homo sapiens
Source: miEAA, miRTarBase mature

microRNAs (2):
hsa-miR-335-5p, hsa-miR-34b-3p

microRNA set: TBXAS1
